Organism: Homo sapiens
Source: miEAA, GO Annotations indirect mature

microRNAs (114):
- hsa-miR-105-5p
- hsa-miR-106a-5p
- hsa-miR-106b-5p
- hsa-miR-124-3p
- hsa-miR-125a-5p
- hsa-miR-125b-5p
- hsa-miR-1270
- hsa-miR-1287-3p
- hsa-miR-138-2-3p
- hsa-miR-142-5p
- hsa-miR-15a-5p
- hsa-miR-15b-5p
- hsa-miR-16-5p
- hsa-miR-17-5p
- hsa-miR-190a-3p
- hsa-miR-195-5p
- hsa-miR-20a-5p
- hsa-miR-20b-5p
- hsa-miR-21-5p
- hsa-miR-218-5p
- hsa-miR-29a-3p
- hsa-miR-29b-3p
- hsa-miR-29c-3p
- hsa-miR-302a-3p
- hsa-miR-302a-5p
- hsa-miR-302b-3p
- hsa-miR-302c-3p
- hsa-miR-302d-3p
- hsa-miR-302e
- hsa-miR-3168
- hsa-miR-329-3p
- hsa-miR-335-5p
- hsa-miR-345-3p
- hsa-miR-3609
- hsa-miR-3617-5p
- hsa-miR-362-3p
- hsa-miR-372-3p
- hsa-miR-373-3p
- hsa-miR-378a-3p
- hsa-miR-378b
- hsa-miR-378c
- hsa-miR-378d
- hsa-miR-378e
- hsa-miR-378f
- hsa-miR-378h
- hsa-miR-378i
- hsa-miR-3943
- hsa-miR-410-3p
- hsa-miR-421
- hsa-miR-422a
- hsa-miR-424-5p
- hsa-miR-4251
- hsa-miR-4319
- hsa-miR-4323
- hsa-miR-4324
- hsa-miR-4422
- hsa-miR-4434
- hsa-miR-4516
- hsa-miR-452-5p
- hsa-miR-4524a-5p
- hsa-miR-4524b-5p
- hsa-miR-4531
- hsa-miR-4638-3p
- hsa-miR-4660
- hsa-miR-4666a-5p
- hsa-miR-4668-5p
- hsa-miR-4676-3p
- hsa-miR-4683
- hsa-miR-4690-5p
- hsa-miR-4693-5p
- hsa-miR-4719
- hsa-miR-4732-3p
- hsa-miR-4742-5p
- hsa-miR-4752
- hsa-miR-4796-3p
- hsa-miR-4802-3p
- hsa-miR-494-3p
- hsa-miR-497-5p
- hsa-miR-503-5p
- hsa-miR-505-3p
- hsa-miR-519d-3p
- hsa-miR-520a-3p
- hsa-miR-520b-3p
- hsa-miR-520c-3p
- hsa-miR-520d-3p
- hsa-miR-520e-3p
- hsa-miR-526b-3p
- hsa-miR-539-5p
- hsa-miR-548ah-5p
- hsa-miR-548c-3p
- hsa-miR-548l
- hsa-miR-548n
- hsa-miR-5590-3p
- hsa-miR-562
- hsa-miR-5703
- hsa-miR-6083
- hsa-miR-620
- hsa-miR-641
- hsa-miR-646
- hsa-miR-670-5p
- hsa-miR-676-5p
- hsa-miR-6769a-3p
- hsa-miR-6833-5p
- hsa-miR-6835-3p
- hsa-miR-6838-5p
- hsa-miR-7-5p
- hsa-miR-7159-5p
- hsa-miR-7844-5p
- hsa-miR-7847-3p
- hsa-miR-7853-5p
- hsa-miR-892c-3p
- hsa-miR-9-3p
- hsa-miR-9-5p
- hsa-miR-93-5p

microRNA set: regulation of oxidative stress-induced neuron death (GO:1903203)
